# GOMF_PHOSPHATIDYLINOSITOL_KINASE_ACTIVITY

Organism: Homo sapiens
Source: MSigDB 2026.2.Hs, GO molecular function

phosphatidylinositol kinase activity

Members (26):
ATM IPMK PI4K2A PI4K2B PI4KA PI4KB PIK3C2A PIK3C2B PIK3C2G PIK3C3 PIK3CA PIK3CB PIK3CD PIK3CG PIK3R1 PIK3R3 PIK3R6 PIKFYVE PIP4K2A PIP4K2B PIP4K2C PIP5K1A PIP5K1B PIP5K1C PIP5KL1
PIPSL

Exact source: GO:0052742
